GO term: calcium channel inhibitor activity
Species: Rattus norvegicus
Database: Gene Ontology annotations
Description: Binds to and stops, prevents, or reduces the activity of a calcium channel.
Identifier: GO:0019855
Parent terms: is a calcium channel regulator activity; is a ion channel inhibitor activity
Aspect: molecular function
Evidence codes: IBA biological aspect of ancestor; IEA electronic annotation; IMP mutant phenotype; ISO sequence orthology; ISS sequence or structural similarity

Genes annotated directly (9):
- Calm1 (calmodulin 1): enables, ISS; ISO
- Calm2 (calmodulin 2): enables, ISS; ISO
- Calm3 (calmodulin 3): enables, ISS; ISO
- Gstm7 (glutathione S-transferase, mu 7): enables, IEA
- Mcub (mitochondrial calcium uniporter dominant negative subunit beta): enables, IBA; IEA; ISO
- Pacsin3 (protein kinase C and casein kinase substrate in neurons 3): enables, IEA; ISO
- Slc30a1 (solute carrier family 30 member 1): enables, IMP PMID:16741752; IMP PMID:28091657; IBA; IEA; 1 more
- Stx1a (syntaxin 1A): enables, IEA; ISO
- Tnni3 (troponin I3, cardiac type): enables, IEA; ISO

Genes annotated directly: enables, ISO (6):
Fkbp1b, Gstm2, Itpr1, Micu1, Rrad, Ywhae
